PHLPP1 (Homo sapiens): relations recorded in MSigDB transcription factor motif sets

PHLPP1 has its expression controlled by CREB1; E4F1; FOXC1; FOXD1; FOXF2; FOXO3; FOXO4; HIF1A; IRF7; MTF1; NFE2L1; NRF1; PAX3; POU2F1; SP1.